Organism: Caenorhabditis elegans
Source: GTRD 18.06 (part 1 of 3)
Method: at least one ChIP-seq meta-cluster of the factor in the promoter, -1000 to +100 bp from the transcription start site

Bound genes (6543):
21ur-10044, 21ur-10079, 21ur-10121, 21ur-10155, 21ur-10205, 21ur-10208, 21ur-10250, 21ur-10291, 21ur-10332, 21ur-10352, 21ur-10433, 21ur-10477, 21ur-10524, 21ur-10547, 21ur-10581, 21ur-10649, 21ur-10710, 21ur-10732, 21ur-10803, 21ur-1087, 21ur-10890, 21ur-10927, 21ur-10941, 21ur-11063, 21ur-11069,
21ur-1113, 21ur-11143, 21ur-11187, 21ur-11261, 21ur-1133, 21ur-11359, 21ur-11384, 21ur-1139, 21ur-11431, 21ur-11529, 21ur-11542, 21ur-11572, 21ur-11585, 21ur-11604, 21ur-11623, 21ur-11631, 21ur-1167, 21ur-11680, 21ur-11734, 21ur-11780, 21ur-11826, 21ur-11836, 21ur-11856, 21ur-11937, 21ur-11966,
21ur-12013, 21ur-12080, 21ur-12086, 21ur-12090, 21ur-12119, 21ur-12120, 21ur-12242, 21ur-12252, 21ur-12264, 21ur-12279, 21ur-12373, 21ur-12378, 21ur-12380, 21ur-12468, 21ur-12485, 21ur-12496, 21ur-12499, 21ur-12530, 21ur-12532, 21ur-1261, 21ur-12705, 21ur-12719, 21ur-12729, 21ur-12740, 21ur-12748,
21ur-12756, 21ur-12794, 21ur-12798, 21ur-12807, 21ur-12859, 21ur-12913, 21ur-12918, 21ur-12945, 21ur-12960, 21ur-12998, 21ur-13, 21ur-13014, 21ur-13033, 21ur-13046, 21ur-13138, 21ur-13155, 21ur-13177, 21ur-13186, 21ur-13200, 21ur-13202, 21ur-13226, 21ur-13227, 21ur-13256, 21ur-13268, 21ur-13274,
21ur-13301, 21ur-13318, 21ur-13331, 21ur-13371, 21ur-13424, 21ur-13444, 21ur-13468, 21ur-13480, 21ur-13544, 21ur-13550, 21ur-1357, 21ur-13576, 21ur-13577, 21ur-1359, 21ur-13616, 21ur-13651, 21ur-1368, 21ur-13723, 21ur-13751, 21ur-138, 21ur-13802, 21ur-13808, 21ur-13828, 21ur-13946, 21ur-13952,
21ur-13979, 21ur-14023, 21ur-14025, 21ur-14027, 21ur-14053, 21ur-14129, 21ur-14150, 21ur-14191, 21ur-14200, 21ur-14207, 21ur-14260, 21ur-14295, 21ur-14312, 21ur-14317, 21ur-14318, 21ur-14338, 21ur-14492, 21ur-14516, 21ur-14590, 21ur-14646, 21ur-14662, 21ur-14678, 21ur-14700, 21ur-14704, 21ur-14718,
21ur-14724, 21ur-14736, 21ur-14776, 21ur-14793, 21ur-14797, 21ur-14804, 21ur-14806, 21ur-14810, 21ur-14817, 21ur-14858, 21ur-14870, 21ur-14878, 21ur-14903, 21ur-14922, 21ur-14944, 21ur-14949, 21ur-14951, 21ur-150, 21ur-15008, 21ur-15024, 21ur-15028, 21ur-15060, 21ur-15064, 21ur-15068, 21ur-15082,
21ur-15099, 21ur-15174, 21ur-15210, 21ur-15257, 21ur-15293, 21ur-15385, 21ur-15409, 21ur-15419, 21ur-15445, 21ur-15522, 21ur-15532, 21ur-15547, 21ur-15550, 21ur-15588, 21ur-15640, 21ur-15670, 21ur-1572, 21ur-1581, 21ur-1645, 21ur-168, 21ur-1694, 21ur-1815, 21ur-1867, 21ur-1908, 21ur-192,
21ur-1984, 21ur-206, 21ur-2072, 21ur-2216, 21ur-2237, 21ur-2239, 21ur-2296, 21ur-2298, 21ur-2320, 21ur-2361, 21ur-2376, 21ur-2427, 21ur-2459, 21ur-2462, 21ur-2469, 21ur-2519, 21ur-2542, 21ur-2546, 21ur-2599, 21ur-2635, 21ur-2674, 21ur-270, 21ur-2764, 21ur-2771, 21ur-2786,
21ur-2834, 21ur-2888, 21ur-2987, 21ur-3019, 21ur-3044, 21ur-3045, 21ur-3080, 21ur-3147, 21ur-3150, 21ur-3220, 21ur-3240, 21ur-3255, 21ur-3285, 21ur-3359, 21ur-3500, 21ur-3542, 21ur-356, 21ur-3625, 21ur-3647, 21ur-3686, 21ur-3718, 21ur-3741, 21ur-3758, 21ur-3785, 21ur-3824,
21ur-3835, 21ur-3838, 21ur-3962, 21ur-3987, 21ur-3995, 21ur-4000, 21ur-4001, 21ur-409, 21ur-4109, 21ur-4138, 21ur-4144, 21ur-4180, 21ur-4225, 21ur-4291, 21ur-434, 21ur-4553, 21ur-4612, 21ur-4615, 21ur-4616, 21ur-4621, 21ur-4820, 21ur-4851, 21ur-4887, 21ur-4913, 21ur-4914,
21ur-4977, 21ur-5024, 21ur-5026, 21ur-5035, 21ur-5152, 21ur-5229, 21ur-5237, 21ur-5253, 21ur-5279, 21ur-5389, 21ur-5406, 21ur-5470, 21ur-5495, 21ur-5528, 21ur-5535, 21ur-5629, 21ur-5640, 21ur-5697, 21ur-573, 21ur-5791, 21ur-5825, 21ur-5867, 21ur-592, 21ur-6072, 21ur-6081,
21ur-6093, 21ur-6138, 21ur-6144, 21ur-62, 21ur-6245, 21ur-6279, 21ur-6356, 21ur-6358, 21ur-6379, 21ur-6396, 21ur-6404, 21ur-6489, 21ur-6496, 21ur-6499, 21ur-6510, 21ur-6515, 21ur-6581, 21ur-6602, 21ur-6651, 21ur-6659, 21ur-6661, 21ur-6681, 21ur-6692, 21ur-6715, 21ur-6721,
21ur-6736, 21ur-6742, 21ur-6749, 21ur-6793, 21ur-6829, 21ur-6864, 21ur-6942, 21ur-7143, 21ur-7157, 21ur-7158, 21ur-718, 21ur-7216, 21ur-7304, 21ur-7318, 21ur-7330, 21ur-735, 21ur-7402, 21ur-7504, 21ur-7541, 21ur-7586, 21ur-7600, 21ur-7725, 21ur-7749, 21ur-7760, 21ur-7809,
21ur-7810, 21ur-7817, 21ur-7825, 21ur-7860, 21ur-7892, 21ur-7899, 21ur-7908, 21ur-7936, 21ur-7955, 21ur-7991, 21ur-8003, 21ur-8056, 21ur-8083, 21ur-8108, 21ur-8122, 21ur-8177, 21ur-8195, 21ur-8200, 21ur-8209, 21ur-8271, 21ur-8297, 21ur-844, 21ur-8451, 21ur-8461, 21ur-847,
21ur-8481, 21ur-8491, 21ur-8573, 21ur-8587, 21ur-863, 21ur-865, 21ur-8653, 21ur-8660, 21ur-8662, 21ur-8703, 21ur-8735, 21ur-8766, 21ur-8796, 21ur-8802, 21ur-8832, 21ur-8835, 21ur-8837, 21ur-8841, 21ur-8844, 21ur-8851, 21ur-8870, 21ur-8889, 21ur-8907, 21ur-8961, 21ur-8973,
21ur-8976, 21ur-9015, 21ur-9098, 21ur-9220, 21ur-9245, 21ur-926, 21ur-9309, 21ur-9313, 21ur-9318, 21ur-9319, 21ur-934, 21ur-936, 21ur-941, 21ur-944, 21ur-9475, 21ur-9498, 21ur-9533, 21ur-9601, 21ur-9614, 21ur-9624, 21ur-9628, 21ur-9639, 21ur-9650, 21ur-967, 21ur-9682,
21ur-97, 21ur-9710, 21ur-9730, 21ur-9766, 21ur-9818, 21ur-982, 21ur-9826, 21ur-9930, 21ur-9987, 2RSSE.4, aagr-2, aak-2, aakb-2, aakg-1, aakg-4, aakg-5, aars-1, aars-2, aat-3, abce-1, abcf-1, abcf-2, abcf-3, abhd-11.2, abhd-12,
abhd-5.2, abi-1, abtm-1, abts-3, abu-13, acbp-6, acdh-1, acdh-11, acdh-13, acdh-3, acdh-9, acin-1, acl-1, acl-2, acl-3, acl-6, aco-1, aco-2, acox-3, acs-12, acs-13, acs-16, acs-17, acs-19, acs-2,
acs-21, acs-4, act-1, act-2, act-3, act-4, acy-1, acy-3, ada-2, adal-1, adbp-2, adh-1, adk-1, adm-2, adm-4, adpr-1, adr-1, adt-2, aex-6, affl-2, agef-1, agl-1, ags-3, agt-2, AH10.8,
AH9.7, aha-1, ahcy-1, ahsa-1, ain-1, aip-1, aipl-1, air-1, air-2, ajm-1, aka-1, akap-1, akap-17A, akir-1, akt-2, aldo-1, alfa-1, alg-1, alg-2, alg-5, algn-10, algn-13, algn-14, algn-5, algn-6,
alh-1, alh-12, alh-6, alh-8, alh-9, allo-1, alx-1, aly-2, aly-3, ama-1, aman-2, amph-1, amx-1, amx-3, anc-1, angl-1, ani-1, ani-3, anmt-3, anr-20, anr-43, anr-45, anr-58, ant-1.1, ant-1.2,
apa-2, apb-1, apc-2, apg-1, apm-1, apm-3, app-1, aps-1, aps-2, aps-3, apt-9, aptf-2, apy-1, aqp-10, aqp-2, aqp-9, ard-1, arf-1, arf-5, arf-6, ari-1.1, ari-1.4, ari-2, arid-1, arl-8,
arle-14, arp-1, arp-11, arrd-14, arrd-18, arrd-19, arrd-20, arrd-21, arrd-22, arv-1, arx-2, arx-3, arx-4, arx-5, arx-6, arx-7, asb-2, asd-1, asd-2, asg-1, asg-2, ash-2, asic-2, asna-2, aspm-1,
atad-3, atf-4, atf-6, atf-7, atfs-1, atg-16.1, atg-16.2, atg-18, atg-3, atg-9, atgp-1, athp-1, atm-1, atn-1, atp-1, atp-2, atp-3, atp-4, atp-5, attf-2, attf-3, attf-5, attf-6, atx-2, ave-1,
avr-14, azin-1, B0001.3, B0019.2, B0024.11, B0034.8, B0035.15, B0035.18, B0035.19, B0035.3, B0041.8, B0041.9, B0205.12, B0205.13, B0205.8, B0205.9, B0207.6, B0212.3, B0212.t1, B0222.1, B0222.10, B0228.1, B0228.6, B0228.7, B0228.t1,
B0244.14, B0244.t2, B0250.15, B0250.19, B0250.5, B0250.7, B0261.7, B0272.3, B0280.21, B0280.22, B0280.9, B0284.3, B0285.3, B0285.t1, B0303.4, B0303.7, B0310.1, B0310.12, B0310.9, B0334.17, B0336.12, B0350.80, B0350.84, B0350.t1, B0361.11,
B0361.13, B0361.3, B0361.9, B0365.10, B0379.1, B0379.7, B0393.10, B0393.12, B0393.8, B0395.3, B0410.3, B0412.6, B0412.7, B0432.10, B0457.14, B0457.17, B0457.2, B0457.6, B0464.6, B0464.9, B0478.24, B0478.25, B0491.6, B0495.5, B0495.9,
B0496.12, B0507.2, B0507.3, B0511.12, B0511.17, B0523.6, B0524.5, B0524.6, B0546.4, B0547.34, baf-1, bag-1, bath-10, bath-25, bath-34, bath-36, bath-38, bath-39, bath-40, bath-41, bath-42, bbs-9, bca-1, bca-2, bcat-1,
bcc-1, bckd-1A, bcl-7, bcmo-2, bed-2, ben-1, bet-2, bgal-1, bir-1, bir-2, bli-4, bli-6, blmp-1, bltp-3B, bmk-1, bmy-1, bop-1, bpnt-1, bra-1, bra-2, brc-1, brd-1, bre-4, bre-5, brp-1,
btb-14, btbd-10, btf-1, bub-1, bub-3, bud-13, bud-31, C01A2.1, C01A2.4, C01B10.48, C01B10.9, C01B9.5, C01B9.6, C01C4.5, C01F6.14, C01F6.15, C01G10.10, C01G10.7, C01G10.9, C01G12.12, C01G6.13, C01G8.10, C01H6.8, C02B10.3, C02B10.4,
C02B10.72, C02B4.11, C02B4.3, C02B4.8, C02B4.t1, C02B4.t2, C02B8.6, C02C6.6, C02C6.7, C02D4.10, C02D4.8, C02D4.t1, C02D5.2, C02D5.4, C02F12.t1, C02F4.10, C02F4.11, C02F5.10, C02F5.12, C02F5.15, C03A3.1, C03A3.2, C03A3.8, C03A3.t1, C03B1.13,
C03B1.16, C03C11.6, C03C11.7, C03H12.1, C03H5.3, C03H5.5, C04A11.2, C04A11.t1, C04A2.11, C04A2.14, C04A2.16, C04A2.9, C04A2.t1, C04C11.8, C04E7.t1, C04F2.t1, C04G6.12, C04G6.2, C05B10.19, C05C10.2, C05C10.3, C05D11.13, C05D2.13, C05D2.16, C05D2.17,
C05E4.16, C05G6.t1, C05H8.3, C05H8.4, C06A1.4, C06A1.9, C06A12.3, C06A5.3, C06A6.14, C06A6.2, C06B3.6, C06B3.7, C06B8.15, C06B8.7, C06B8.t3, C06E4.4, C06E4.6, C06G1.11, C06G1.t1, C06G1.t2, C06G1.t3, C06G4.t1, C07A12.19, C07A9.14, C07A9.9,
C07B5.8, C07D10.5, C07D8.6, C07E3.15, C07E3.9, C07H6.11, C07H6.16, C07H6.2, C07H6.9, C08B11.13, C08B6.8, C08D8.3, C08D8.6, C08E3.15, C08E8.12, C08F1.8, C08F8.13, C08F8.9, C08G9.6, C08H9.16, C09B7.2, C09B8.4, C09D4.2, C09D4.8, C09E7.4,
C09E7.7, C09E8.1, C09G1.2, C09G1.6, C09G5.7, C09G9.1, C09H10.11, C09H10.13, C09H10.20, C09H10.5, C10C5.9, C10C6.8, C10F3.15, C10G11.12, C10G11.13, C10G11.6, C10G8.9, C10H11.11, C10H11.12, C11D2.4, C11E4.8, C11E4.t1, C12C8.5, C12C8.6, C12C8.8,
C12C8.t1, C12C8.t3, C12C8.t5, C12C8.t6, C13B4.5, C13B4.t1, C13G3.6, C13G3.8, C14A11.2, C14A11.5, C14A11.6, C14A11.9, C14B1.2, C14B1.3, C14B9.10, C14B9.13, C14B9.14, C14B9.15, C14B9.t1, C14B9.t2, C14C10.8, C14C6.12, C14F11.14, C14F11.15, C14F11.26,
C14F11.29, C14F11.31, C14F11.t1, C14F5.10, C14F5.11, C15A11.7, C15C6.3, C15C6.5, C15C6.t1, C15C7.12, C15C8.11, C15C8.4, C15C8.5, C15F1.14, C15F1.15, C15H11.11, C15H7.10, C15H9.9, C16A11.2, C16A3.11, C16A3.6, C16B8.4, C16B8.9, C16B8.t2, C16B8.t3,
C16C10.4, C16C2.7, C16C2.8, C16C2.9, C16D9.10, C16D9.11, C16D9.12, C16D9.13, C16D9.t2, C16H3.3, C16H3.6, C16H3.t1, C17B7.2, C17C3.1, C17C3.22, C17C3.23, C17D12.15, C17D12.17, C17D12.8, C17D12.t1, C17D12.t2, C17G1.9, C17G10.14, C17H11.2, C17H12.10,
C17H12.2, C17H12.31, C17H12.32, C17H12.35, C18A11.13, C18A3.12, C18A3.14, C18B12.11, C18B12.4, C18B12.9, C18B2.4, C18C4.17, C18D11.3, C18E9.5, C18H7.16, C23G10.7, C23H4.11, C24A3.11, C24A3.14, C24D10.4, C24D10.47, C24D10.6, C24F3.2, C24F3.7, C24G6.10,
C24G6.12, C24G6.8, C24H10.2, C24H11.13, C24H11.2, C24H11.t1, C24H12.4, C25A1.1, C25A1.15, C25A1.16, C25A1.18, C25A11.2, C25D7.18, C25F6.1, C25F6.12, C25F6.15, C25G4.16, C26B2.12, C26B2.7, C26C6.12, C26C6.13, C26C6.14, C26D10.3, C26D10.4, C26E6.16,
C26F1.13, C26F1.14, C26F1.3, C27A12.12, C27A2.10, C27A2.t1, C27A7.5, C27C12.1, C27C12.4, C27D11.2, C27D11.3, C27D6.14, C27F2.10, C27F2.9, C27H5.9, C27H6.12, C27H6.5, C28A5.11, C28A5.12, C28A5.7, C28A5.t1, C28A5.t2, C28G1.2, C28G1.9, C28G1.t1,
C29A12.1, C29E4.11, C29E4.12, C29E4.13, C29E4.15, C29E6.11, C29E6.12, C29E6.13, C29E6.14, C29F3.7, C29F5.1, C29F5.11, C29F7.2, C29F7.t2, C29F7.t3, C29H12.2, C30A5.11, C30A5.12, C30A5.16, C30B5.2, C30C11.13, C30C11.14, C30D11.2, C30E1.9, C30F12.2,
C30F12.4, C30H6.9, C31E10.5, C31E10.6, C31H5.4, C32A3.5, C32D5.11, C32D5.8, C32F10.8, C33A11.2, C33A12.19, C33A12.3, C33A12.4, C33B4.4, C33C12.1, C33D3.6, C33E10.9, C33G3.10, C33G3.11, C33G3.12, C33G3.t2, C34B4.2, C34B4.5, C34B7.1, C34C12.12,
C34C12.2, C34C12.8, C34C12.9, C34C6.3, C34D1.14, C34D1.7, C34D10.1, C34D4.4, C34E10.10, C34E11.14, C34F6.18, C34F6.7, C34G6.10, C34G6.13, C35B1.2, C35B1.5, C35B8.3, C35B8.6, C35D10.10, C35D10.18, C35D10.5, C35E7.4, C35E7.6, C35E7.t1, C36A4.12,
C36A4.4, C36B1.16, C36B7.6, C36C9.6, C36C9.8, C36C9.9, C36C9.t1, C36C9.t3, C36E6.2, C36E8.11, C36F7.10, C37A2.8, C37A2.t1, C37A5.12, C37A5.7, C37C3.16, C37C3.2, C37C3.9, C37H5.13, C37H5.15, C37H5.16, C37H5.5, C38C3.4, C38C6.9, C38C6.t1,
C38H2.2, C38H2.4, C39B10.5, C39E9.12, C39E9.8, C39F7.5, C39F7.7, C40H1.11, C40H5.13, C40H5.t1, C41C4.11, C41C4.15, C41C4.9, C41D11.3, C42C1.12, C42D4.13, C42D4.17, C42D4.18, C42D8.14, C42D8.t1, C43G2.25, C43G2.26, C43G2.30, C43G2.t1, C44B7.11,
C44B7.15, C44B7.t1, C44C10.11, C44C11.3, C44C11.5, C44E12.1, C44H4.12, C45B11.8, C45B11.9, C45B2.13, C45B2.6, C45G9.11, C45G9.2, C46C11.5, C46C2.12, C46C2.2, C46C2.7, C46C2.8, C46F11.4, C46F11.6, C46F11.8, C46G7.110, C46H11.6, C47C12.8, C47D12.2,
C47E12.2, C47E8.4, C47G2.3, C47G2.4, C47G2.6, C48B6.10, C48C5.t2, C48E7.1, C48E7.6, C49A1.10, C49A9.10, C49C3.15, C49C3.6, C49C3.8, C49C8.2, C49F5.11, C49F8.10, C49H3.14, C49H3.15, C49H3.3, C50B6.3, C50E3.5, C50F2.1, C50F2.4, C50F4.4,
C50H2.16, C51E3.10, C51E3.12, C51F7.3, C51F7.4, C52B9.15, C52B9.16, C52B9.4, C52E2.2, C52E4.14, C52E4.7, C52E4.8, C52G5.t1, C53A5.13, C53A5.18, C53B4.3, C53B7.8, C53C7.t1, C53C7.t2, C53D5.5, C53D6.6, C53H9.2, C53H9.3, C54C6.9, C54D10.10,
C54D2.14, C54E10.6, C54E4.10, C54E4.5, C54G4.12, C54G4.16, C54G4.7, C54H2.10, C55A6.1, C55A6.10, C55A6.12, C56A3.4, C56A3.5, C56C10.15, C56E6.2, C56G2.15, C56G2.18, C56G7.4, cab-1, cacn-1, cah-4, cal-1, calf-1, calm-1, calu-1,
calu-2, cap-1, cap-2, capg-1, capg-2, car-1, cars-1, cars-2, cash-1, catp-1, catp-6, cav-2, cbd-1, cbl-1, cblc-1, cbp-1, CC8.2, ccar-1, ccch-1, ccch-3, cccp-1, ccd-5, ccdc-12, ccdc-47, ccf-1,
ccm-3, ccnk-1, ccr-4, cct-1, cct-2, cct-3, cct-4, cct-5, cct-6, cct-7, cct-8, ccz-1, CD4.11, CD4.14, CD4.17, CD4.18, CD4.19, cdc-14, cdc-37, cdc-42, cdc-48.1, cdc-48.2, cdc-6, cdc-73, cdf-1,
cdgs-1, cdk-1, cdk-11.1, cdk-11.2, cdk-12, cdk-2, cdk-4, cdk-5, cdk-7, cdk-8, cdk-9, cdkr-3, cdl-1, cdo-1, cdr-6, cdt-1, cdt-2, cebp-1, cebp-2, cec-3, cec-5, ced-5, ced-7, cee-1, ceh-100,
ceh-13, ceh-2, ceh-20, ceh-22, ceh-38, ceh-39, ceh-43, ceh-45, ceh-6, ceh-88, ceh-92, ceh-93, cel-1, cep-1, cept-1, cept-2, cert-1, cest-10, cest-25, cest-5.1, cey-2, cey-4, cfim-1, cfim-2, cgh-1,
chaf-1, chaf-2, chat-1, chc-1, chca-1, chch-3, chd-1, chd-7, che-10, che-6, chil-24, chin-1, chk-1, chmp-7, chn-1, chst-1, chup-1, ciao-1, ciao-2B, cic-1, cids-1, cids-2, cisd-3.1, cisd-3.2, cit-1.1,
cit-1.2, citk-1, citk-2, cka-2, ckb-1, ckb-4, ckc-1, cki-2, ckk-1, cku-80, cld-1, clec-104, clec-115, clec-126, clec-146, clec-149, clec-53, clec-57, clec-78, clec-87, clh-5, clic-1, clip-1, clp-2, clp-4,
clp-9, clpp-1, cls-2, cls-3, clsp-1, clu-1, cmk-1, cmt-1, cmtr-1, cmtr-2, cnb-1, cnep-1, cnk-1, cnnm-2, cnt-1, cnx-1, coa-3, coa-4, coa-5, coa-7, coel-1, cogc-2, cogc-4, cogc-6, cogc-8,
coh-1, coh-3, col-103, col-111, col-117, col-147, col-160, col-185, col-2, col-3, col-38, col-42, col-55, col-62, col-63, col-71, col-72, col-8, col-93, com-1, copa-1, copb-2, copd-1, cope-1, copg-1,
copz-1, coq-3, coq-5, cor-1, cox-10, cox-14, cox-4, cox-5A, cox-5B, cox-6A, cox-6B, cox-6C, cox-7C, cpd-1, cpf-1, cpf-2, cpg-1, cpg-24, cpg-8, cpg-9, cpi-1, cpi-2, cpn-3, cpna-3, cpna-5,
cpr-4, cpr-9, cpsf-1, cpsf-2, cpsf-4, cpt-2, cpz-1, cpz-2, cra-1, crh-1, crh-2, cri-3, crld-1, crml-1, crn-1, crn-7, crt-1, csb-1, csc-1, csn-1, csn-5, csr-1, ctf-4, ctf-8, ctg-1,
ctnb-1, ctns-1, ctr-9, cts-1, ctsa-1.1, cua-1, cuc-1, cul-1, cul-2, cul-3, cul-4, cup-14, cup-15, cup-16, cup-2, cup-5, cus-2, cutl-1, cutl-23, cwc-15, cwf-19L1, cwf-19L2, cyb-1, cyb-3, cyc-1,
cyc-2.1, cyd-1, cye-1, cyk-3, cyk-4, cyk-7, cyl-1, cyld-1, cyn-1, cyn-10, cyn-11, cyn-12, cyn-15, cyn-3, cyn-4, cyn-5, cyn-7, cyn-8, cyp-13A2, cyp-13A5, cyp-25A4, cyp-25A5, cyp-29A4, cyp-31A1, cyp-31A3,
cyp-33C4, cyp-33C6, cyp-33C7, cyp-33C8, cyp-33C9, cysl-3, cytb-5.1, cyy-1, czw-1, D1005.10, D1005.4, D1007.15, D1007.20, D1007.22, D1022.4, D1037.1, D1046.10, D1046.11, D1046.16, D1046.2, D1046.6, D1046.t1, D1053.2, D1054.1, D1065.6,
D1065.7, D1069.3, D1081.15, D1086.1, D1086.2, D1086.3, D1086.8, D2005.4, D2021.5, D2021.6, D2023.1, D2023.12, D2023.6, D2024.15, D2024.4, D2030.2, D2030.7, D2089.8, D2092.13, D2096.14, D2096.5, daao-1, dab-1, dad-1, daf-1,
daf-10, daf-15, daf-16, daf-18, daf-19, daf-22, daf-3, daf-31, daf-41, dagl-2, dao-5, dap-1, dars-1, daz-1, dbt-1, dcaf-1, dcaf-13, dcap-1, dcap-2, dcn-1, dcp-66, dcr-1, dcs-1, ddb-1, ddo-2,
ddp-1, ddx-15, ddx-17, ddx-19, ddx-23, ddx-46, denn-4, dgat-2, dgtr-1, dhfr-1, dhhc-1, dhhc-10, dhhc-14, dhhc-4, dhhc-7, dhhc-9, dhod-1, dhrs-4, dhs-1, dhs-11, dhs-13, dhs-2, dhs-21, dhs-25, dhs-6,
dhs-8, dib-1, did-2, dif-1, dim-1, din-1, dip-2, dis-3, disl-2, dkc-1, DL2.2, dlat-2, dlc-1, dld-1, dli-1, dlk-1, dlst-1, dna-2, dnbp-1, dnc-1, dnc-2, dnc-3, dnc-4, dnj-1, dnj-10,
dnj-11, dnj-12, dnj-13, dnj-14, dnj-16, dnj-19, dnj-20, dnj-22, dnj-23, dnj-25, dnj-28, dnj-29, dnj-7, dnj-8, dnj-9, dnpp-1, dnsn-1, dock-11, dod-21, dog-1, dohh-1, dot-1.1, dpf-3, dpff-1, dph-2,
dph-3, dpl-1, dpm-3, dpsm-1, dpy-10, dpy-14, dpy-17, dpy-20, dpy-21, dpy-22, dpy-23, dpy-26, dpy-27, dpy-28, dpy-30, dpyd-1, drap-1, drd-1, dre-1, drh-1, drh-2, drn-1, drp-1, drr-2, dsb-2,
dscc-1, dsh-1, dsh-2, duo-1, duo-3, dur-1, dus-2, duxl-1, dvc-1, dxbp-1, DY3.11, DY3.8, dyc-1, dyf-1, dyf-2, dyf-3, dyn-1, dys-1, E01A2.9, E01B7.2, E01G4.3, E01G4.7, E01H11.t1, E02D9.1, E02H1.1,
E03E2.t1, E03H4.8, E03H4.9, E04F6.6, E04F6.8, eaf-1, ears-2, eas-1, eat-16, eat-6, ech-2, ech-4, ech-5, ech-6, eco-1, ecps-1, ect-2, edc-4, edg-1, eea-1, eef-1A.1, eef-1A.2, eef-1B.1, eef-1B.2, eef-1G,
eef-2, eel-1, eelo-1, eelo-2, efl-1, efr-3, eftu-2, EGAP1.4, EGAP9.3, egc-3, egg-5, egl-21, egl-30, egl-4, egl-44, egl-45, egl-5, egli-1, ego-2, egrh-2, ehs-1, eif-1, eif-1.A, eif-2A, eif-2Balpha,
eif-2Bbeta, eif-2Bdelta, eif-2Bepsilon, eif-2beta, eif-2Bgamma, eif-2D, eif-2gamma, eif-3.B, eif-3.C, eif-3.D, eif-3.E, eif-3.G, eif-3.H, eif-3.I, eif-3.J, eif-4A3, eif-6, ekl-1, ekl-4, ekl-5, ekl-6, elb-1, elks-1, elmd-1, elof-1,
elpc-1, elpc-2, elt-1, elt-2, emb-1, emb-27, emb-4, emb-5, emc-6, emr-1, emre-1, enee-1, enpl-1, enri-1, ent-1, ent-2, ent-6, enu-3.1, enu-3.2, eor-1, eor-2, epc-1, epg-2, epg-4, epg-5,
epg-6, epg-7, epg-8, epn-1, ept-1, erd-2.2, erfa-1, erfa-3, ergi-3, erh-1, eri-12, eri-5, erm-1, ero-1, erp-44.1, ess-2, esyt-2, etr-1, ets-6, evl-14, evl-18, exc-5, exo-1, exoc-7, exoc-8,
exos-2, exos-3, exos-4.1, exos-7, exos-8, exos-9, eya-1, F01D4.5, F01D5.12, F01E11.12, F01F1.16, F01F1.2, F01G10.10, F01G12.15, F01G12.9, F01G12.t1, F01G4.4, F01G4.6, F02A9.8, F02A9.9, F02C12.3, F02D10.11, F02D10.12, F02D10.14, F02D10.t2,
F02E11.7, F02E9.1, F02E9.3, F02E9.5, F02H6.72, F02H6.t1, F07A11.10, F07A11.15, F07C3.14, F07E5.5, F07F6.2, F07F6.7, F07F6.8, F07H5.13, F07H5.3, F07H5.5, F08B12.4, F08B4.3, F08B6.1, F08B6.6, F08B6.7, F08D12.12, F08F3.12, F08F3.8, F08F8.10,
F08G12.3, F08G2.10, F08G2.13, F08G2.14, F08G2.16, F08G2.4, F08G2.5, F08G5.18, F08G5.3, F08G5.t1, F08G5.t2, F08G5.t3, F08H9.11, F09A5.11, F09A5.3, F09B12.5, F09B9.7, F09B9.t1, F09C3.7, F09C8.2, F09E10.10, F09E10.14, F09E5.10, F09E5.11, F09E5.18,
F09E5.22, F09E5.3, F09E5.8, F09E5.9, F09F7.6, F09G2.14, F09G2.2, F09G8.7, F10A3.17, F10C1.16, F10C1.17, F10C1.18, F10C1.t2, F10D7.5, F10E7.12, F10E7.5, F10E9.1, F10E9.11, F10E9.3, F10E9.4, F10E9.5, F10E9.7, F10F2.12, F10G7.10, F10G7.5,
F10G7.9, F11A10.5, F11A10.6, F11A10.9, F11A5.9, F11A6.15, F11A6.3, F11C1.1, F11C1.11, F11C1.12, F11C1.16, F11C1.7, F11C3.1, F11H8.6, F11H8.t1, F12A10.8, F12D9.t2, F12F6.11, F12F6.13, F12F6.14, F12F6.17, F13A2.9, F13A7.11, F13A7.14, F13B12.1,
F13C5.2, F13D11.12, F13D11.13, F13D11.17, F13D11.19, F13D11.9, F13D12.10, F13D12.3, F13D12.5, F13G11.145, F13G3.10, F13G3.6, F13G3.7, F13H10.11, F13H10.8, F13H6.15, F13H6.18, F13H8.2, F14B4.4, F14B4.t1, F14B4.t2, F14B6.t2, F14B8.t1, F14E5.2, F14E5.7,
F14E5.8, F14F3.6, F14F7.6, F14F7.t1, F14H8.10, F14H8.8, F14H8.t1, F15B9.14, F15B9.t1, F15C11.4, F15D3.t1, F15E6.3, F15G9.8, F15G9.9, F15G9.t1, F15G9.t2, F16A11.13, F16A11.7, F16A11.9, F16B12.6, F16G10.6, F16G10.7, F17C11.12, F17C11.15, F17C11.24,
F17C11.4, F17C8.10, F17C8.12, F17C8.3, F17C8.8, F17E5.2, F17H10.1, F17H10.2, F17H10.8, F17H10.t1, F18A1.10, F18A1.7, F18A11.3, F18C5.13, F18C5.14, F18C5.t1, F18E3.13, F18G5.6, F18H3.1, F19B10.1, F19B10.14, F19C6.11, F19C6.2, F19C7.8, F19D8.9,
F19F10.11, F19H8.6, F19H8.t1, F20D1.13, F20D1.15, F20D1.3, F20D12.10, F20D12.12, F20D6.10, F20G2.6, F20G2.7, F20H11.4, F21A3.10, F21A3.t2, F21C10.10, F21C10.3, F21C3.t1, F21D12.3, F21D5.3, F21D5.4, F21D5.7, F21F12.2, F21F3.6, F21F8.6, F22B3.16

Factor: lsy-2 (Zinc finger protein lsy-2)
